Organism: Homo sapiens
Source: miEAA, miRTarBase mature

microRNAs (44):
- hsa-miR-1227-3p
- hsa-miR-1262
- hsa-miR-1277-5p
- hsa-miR-1299
- hsa-miR-1305
- hsa-miR-186-5p
- hsa-miR-190a-3p
- hsa-miR-302a-5p
- hsa-miR-3120-3p
- hsa-miR-378j
- hsa-miR-4252
- hsa-miR-4645-3p
- hsa-miR-4668-5p
- hsa-miR-4684-3p
- hsa-miR-4701-3p
- hsa-miR-4782-5p
- hsa-miR-4789-3p
- hsa-miR-4793-3p
- hsa-miR-497-3p
- hsa-miR-5011-5p
- hsa-miR-508-5p
- hsa-miR-518a-5p
- hsa-miR-527
- hsa-miR-542-3p
- hsa-miR-548aa
- hsa-miR-548ap-3p
- hsa-miR-548aw
- hsa-miR-548t-3p
- hsa-miR-5706
- hsa-miR-6128
- hsa-miR-627-3p
- hsa-miR-6512-3p
- hsa-miR-6720-5p
- hsa-miR-6736-5p
- hsa-miR-6742-3p
- hsa-miR-6776-5p
- hsa-miR-6839-5p
- hsa-miR-6889-3p
- hsa-miR-766-3p
- hsa-miR-7703
- hsa-miR-8058
- hsa-miR-8485
- hsa-miR-875-3p
- hsa-miR-9-5p

microRNA set: SLC30A4
